Gene list: GOBP_TRNA_WOBBLE_URIDINE_MODIFICATION
Species: Mus musculus
Database: MSigDB 2026.2.Mm, GO biological process
Description: tRNA wobble uridine modification
Exact source: GO:0002098

Members (19):
Alkbh8, Ctu1, Ctu2, Dph3, Elp1, Elp2, Elp3, Elp4, Elp5, Elp6, Gtpbp3, Kti12, Mocs3, Mpst, Mto1, Trmt112, Trmt9b, Trmu, Urm1
